Achilles tendon contracture
Homo sapiens, Human Phenotype Ontology gene annotations

A contracture of the Achilles tendon.

Identifier: HP:0001771
Synonyms: Achilles tendon contractures; Contractures of the Achilles tendon; Shortening of the achilles tendon; Tight achilles tendon
Parent terms: is a Abnormal Achilles tendon morphology; is a Foot joint contracture

Genes with this phenotype in their diseases (56):
- ABCC9 (ATP binding cassette subfamily C member 9): intellectual disability and myopathy syndrome (OMIM:619719, 4/6)
- ABHD12 (abhydrolase domain containing 12, lysophospholipase): PHARC syndrome (OMIM:612674)
- ACTA1 (actin alpha 1, skeletal muscle): Scapulohumeroperoneal Myopathy (OMIM:616852)
- ADAMTS15 (ADAM metallopeptidase with thrombospondin type 1 motif 15): arthrogryposis, distal, type 12 (OMIM:620545, 4/5)
- ADAT3 (adenosine deaminase tRNA specific 3): Intellectual disability-strabismus syndrome (ORPHA:363528, occasional)
- ALS2 (alsin Rho guanine nucleotide exchange factor ALS2): infantile-onset ascending hereditary spastic paralysis (OMIM:607225)
- BAG3 (BAG cochaperone 3): Charcot-Marie-Tooth disease axonal type 2JJ (OMIM:621095, 1/1)
- BICD2 (BICD cargo adaptor 2): autosomal dominant childhood-onset proximal spinal muscular atrophy with contractures (OMIM:615290, 10/18)
- COL12A1 (collagen type XII alpha 1 chain): Bethlem muscular dystrophy (ORPHA:610, occasional)
- COL6A1 (collagen type VI alpha 1 chain): Bethlem muscular dystrophy (ORPHA:610, occasional)
- COL6A2 (collagen type VI alpha 2 chain): Bethlem muscular dystrophy (ORPHA:610, occasional); Myosclerosis, Autosomal Recessive (OMIM:255600, 2/2)
- COL6A3 (collagen type VI alpha 3 chain): Bethlem muscular dystrophy (ORPHA:610, occasional)
- CRPPA (CDP-L-ribitol pyrophosphorylase A): Congenital muscular dystrophy without intellectual disability (ORPHA:370980, frequent)
- DMD (dystrophin): Duchenne muscular dystrophy (OMIM:310200, 1/1)
- DNM2 (dynamin 2): autosomal dominant centronuclear myopathy (OMIM:160150, 2/4)
- EMD (emerin): Emery-Dreifuss muscular dystrophy 1, X-linked (OMIM:310300, 1/1); X-linked Emery-Dreifuss muscular dystrophy (ORPHA:98863, occasional)
- FHL1 (four and a half LIM domains 1): X-linked myopathy with postural muscle atrophy (OMIM:300696, 9/9); X-Linked Scapuloperoneal Muscular Dystrophy (OMIM:300695, 1/14); X-linked Emery-Dreifuss muscular dystrophy (ORPHA:98863, occasional)
- FKRP (fukutin related protein): autosomal recessive limb-girdle muscular dystrophy type 2I (OMIM:607155); muscular dystrophy-dystroglycanopathy type B5 (OMIM:606612); Congenital muscular dystrophy without intellectual disability (ORPHA:370980, frequent)
- FKTN (fukutin): Congenital muscular dystrophy without intellectual disability (ORPHA:370980, frequent)
- GJB1 (gap junction protein beta 1): Charcot-Marie-Tooth disease X-linked dominant 1 (OMIM:302800, 5/8)
- GNS (glucosamine (N-acetyl)-6-sulfatase): mucopolysaccharidosis type 3D (OMIM:252940, 2/3)
- HINT1 (histidine triad nucleotide binding protein 1): Autosomal recessive axonal neuropathy with neuromyotonia (ORPHA:324442, occasional)
- HRAS (HRas proto-oncogene, GTPase): Costello syndrome (OMIM:218040)
- HSPB8 (heat shock protein family B (small) member 8): myopathy, myofibrillar, 13, with rimmed vacuoles (OMIM:621078, 1/1)
- JAG2 (jagged canonical Notch ligand 2): muscular dystrophy, limb-girdle, autosomal recessive 27 (OMIM:619566, 11/23)
- KY (kyphoscoliosis peptidase): myofibrillar myopathy 7 (OMIM:617114, 1/1)
- LARGE1 (LARGE xylosyl- and glucuronyltransferase 1): muscular dystrophy-dystroglycanopathy type B6 (OMIM:608840, 1/1)
- LMNA (lamin A/C): Emery-Dreifuss muscular dystrophy 2, autosomal dominant (OMIM:181350, 40/42); familial partial lipodystrophy, Dunnigan type (OMIM:151660, 1/6); congenital muscular dystrophy due to LMNA mutation (OMIM:613205, 4/5); 2 more
- LMX1B (LIM homeobox transcription factor 1 beta): Nail-patella syndrome (ORPHA:2614, occasional)
- MARS1 (methionyl-tRNA synthetase 1): spastic paraplegia 70, autosomal recessive (OMIM:620323, 2/4)
- MEGF10 (multiple EGF like domains 10): congenital myopathy 10B (OMIM:620249, 3/4)
- MT-TE (mitochondrially encoded tRNA glutamic acid): Myopathy and diabetes mellitus (ORPHA:2596, very rare)
- MTMR14 (myotubularin related protein 14): autosomal dominant centronuclear myopathy (OMIM:160150, 2/4)
- MYOT (myotilin): myofibrillar myopathy 3 (OMIM:609200)
- NGLY1 (N-glycanase 1): Alacrimia-choreoathetosis-liver dysfunction syndrome (ORPHA:404454, occasional)
- NSUN2 (NOP2/Sun RNA methyltransferase 2): intellectual developmental disorder, autosomal recessive 5 (OMIM:611091, 2/3)
- OPA1 (OPA1 mitochondrial dynamin like GTPase): Behr syndrome (OMIM:210000)
- PLAAT3 (phospholipase A and acyltransferase 3): lipodystrophy, familial partial, type 9 (OMIM:620683, 3/7)
- PLEC (plectin): Plectin-related limb-girdle muscular dystrophy R17 (ORPHA:254361, occasional)
- POMT1 (protein O-mannosyltransferase 1): Congenital muscular dystrophy without intellectual disability (ORPHA:370980, frequent)
- PTRH2 (peptidyl-tRNA hydrolase 2): neurologic, endocrine, and pancreatic disease, multisystem, infantile-onset 1 (OMIM:616263, 1/2); Infantile multisystem neurologic-endocrine-pancreatic disease (ORPHA:456312, frequent)
- PYROXD1 (pyridine nucleotide-disulphide oxidoreductase domain 1): myofibrillar myopathy 8 (OMIM:617258, 2/9)
- SCN4A (sodium voltage-gated channel alpha subunit 4): congenital myopathy 22A, classic (OMIM:620351, 1/5); congenital myopathy 22B (OMIM:620369, 1/10)
- SGCA (sarcoglycan alpha): Alpha-sarcoglycan-related limb-girdle muscular dystrophy R3 (ORPHA:62, frequent)
- SGCG (sarcoglycan gamma): Gamma-sarcoglycan-related limb-girdle muscular dystrophy R5 (ORPHA:353, occasional)
- SLC12A6 (solute carrier family 12 member 6): Charcot-Marie-Tooth disease, axonal, IIa 2II (OMIM:620068, 2/3)
- SLC25A4 (solute carrier family 25 member 4): mitochondrial DNA depletion syndrome 12B (cardiomyopathic type), autosomal recessive (OMIM:615418, 1/1)
- SLC39A14 (solute carrier family 39 member 14): hypermanganesemia with dystonia 2 (OMIM:617013, 1/9)
- SPTAN1 (spectrin alpha, non-erythrocytic 1): neuronopathy, distal hereditary motor, autosomal dominant 11 (OMIM:620528, 2/2)
- SYNE1 (spectrin repeat containing nuclear envelope protein 1): Autosomal dominant Emery-Dreifuss muscular dystrophy (ORPHA:98853, frequent)
- SYNE2 (spectrin repeat containing nuclear envelope protein 2): Autosomal dominant Emery-Dreifuss muscular dystrophy (ORPHA:98853, frequent)
- TMEM43 (transmembrane protein 43): Autosomal dominant Emery-Dreifuss muscular dystrophy (ORPHA:98853, frequent)
- TNNT1 (troponin T1, slow skeletal type): nemaline myopathy 5C, autosomal dominant (OMIM:620389, 1/9)
- TTN (titin): myopathy, myofibrillar, 9, with early respiratory failure (OMIM:603689, 3/11)
- UFC1 (ubiquitin-fold modifier conjugating enzyme 1): neurodevelopmental disorder with spasticity and poor growth (OMIM:618076, 1/8)
- ZC4H2 (zinc finger C4H2-type containing): Wieacker-Wolff syndrome, female-restricted (OMIM:301041)
